# autocrine signaling

Organism: Bos taurus
Source: Gene Ontology annotations
Aspect: biological process
Evidence codes: IBA biological aspect of ancestor

Signaling between cells of the same type. The signal produced by the signaling cell binds to a receptor on, and affects a cell of the same type.

Genes annotated directly (1):
- S100A9 (S100 calcium binding protein A9): involved in, IBA

Identifier: GO:0035425
Synonyms: autocrine signalling
Parent terms: is a cell-cell signaling
